Gene list: Death, Sudden
Species: Homo sapiens
Database: Harmonizome dataset HuGE Navigator Gene-Phenotype Associations
Set type: phenotype
Association: gene-phenotype associations by automated GWAS curation
Measurement: genetic association by text-mining

Genes (32):
ACADM, APOE, CASQ2, CCN2, CETP, ESR1, F2, F5, G6PC1, GPD1L, KCNE1, KCNE2, KCNH2, KCNQ1, LIPC, LMNA, MYBPC3, MYH7, NKX2-5, NOS1AP, NOS3, PHOX2B, PTGS2, RANGRF, RYR2,
SCN1B, SCN2B, SCN3B, SCN4B, SCN5A, TNNI3, TNNT2
